Organism: Homo sapiens
Source: Enrichr library Rare Diseases AutoRIF Gene Lists
Set type: genes associated with a disease
Resource: https://amp.pharm.mssm.edu/geneshot/

Genes (23):
- AIPL1 (AIP like 1 HSP90 co-chaperone)
- CACNA1F (calcium voltage-gated channel subunit alpha1 F)
- CIC (capicua transcriptional repressor)
- CNGA3 (cyclic nucleotide gated channel subunit alpha 3)
- CNGB3 (cyclic nucleotide gated channel subunit beta 3)
- CRB1 (crumbs cell polarity complex component 1)
- CRX (cone-rod homeobox)
- ERG (ETS transcription factor ERG)
- F9 (coagulation factor IX)
- FRY (FRY microtubule binding protein)
- G6PD (glucose-6-phosphate dehydrogenase)
- GNAT2 (G protein subunit alpha transducin 2)
- GPR179 (G protein-coupled receptor 179)
- GRM6 (glutamate metabotropic receptor 6)
- GUCY2D (guanylate cyclase 2D, retinal)
- LRIT3 (leucine rich repeat, Ig-like and transmembrane domains 3)
- NR2E3 (nuclear receptor subfamily 2 group E member 3)
- NYX (nyctalopin)
- PDE6C (phosphodiesterase 6C)
- RPE65 (retinoid isomerohydrolase RPE65)
- TRPM1 (transient receptor potential cation channel subfamily M member 1)
- TULP1 (TUB like protein 1)
- XG (Xg glycoprotein (Xg blood group))

Set: Achromatopsia incomplete X-linked
